Set: RAB27B
Species: Homo sapiens
Database: Enrichr library BioPlex 2017
Set type: proteins that physically interact with the named protein or belong to its complex
Resource: http://bioplex.hms.harvard.edu/

Genes (11):
- CCDC186 (coiled-coil domain containing 186)
- SYTL5 (synaptotagmin like 5)
- GBA1 (glucosylceramidase beta 1)
- SYTL1 (synaptotagmin like 1)
- CHM (CHM Rab escort protein)
- SYTL2 (synaptotagmin like 2)
- SYTL3 (synaptotagmin like 3)
- SCARB2 (scavenger receptor class B member 2)
- BDH2 (3-hydroxybutyrate dehydrogenase 2)
- SYTL4 (synaptotagmin like 4)
- CHML (CHM like Rab escort protein)
